MP_ABNORMAL_NEURAL_PLATE_MORPHOLOGY
Mus musculus, MSigDB 2026.2.Mm, Mammalian Phenotype Ontology

any structural anomaly of the flat, thickened layer of ectodermal cells in the neuroectodermal area of the embryo's dorsal surface that develops into the neural tube and neural crest

Exact source: MP:0005657

Members (27):
Ldb1, Foxh1, Qki, Axin2, Zic3, Nog, Chrd, Jarid2, Cfl1, Zeb2, Chmp5, Smo, Poglut1, Gnb1, Celsr1, Furin, Pnpla6, Hira, Vangl2, Zfp949, Fgfr1, Tcof1, Zic2, Ssbp3, Ptch1,
Epb41l5, Disp1
